# Cystadenocarcinoma

Organism: Homo sapiens
Source: Harmonizome dataset DISEASES Text-mining Gene-Disease Association Evidence Scores 2025
Set type: disease
Association: gene-disease associations from automated text-mining of biomedical literature
Measurement: association by text-mining

An adenocarcinoma that derives_from epithelial cells originating in glandular tissue, in which cystic accumulations of retained secretions are formed. (Human Disease Ontology, DOID_3111)

Genes (611):
TP53, BRCA1, PAX8, BRCA2, WT1, ARID1A, KRAS, POLE, PTEN, KRT7, PIK3CA, ERBB2, ESS2, KRT20, PPP2R1A, BRAF, PARP1, CDKN2A, ESR1, PGR, CALB2, CEACAM5, CTNNB1, MLH1, CCNE1,
MSH6, NAPSA, PMS2, RAD51D, RAD51C, MSH2, HNF1B, AKT1, CDX2, CDH1, PAX2, EGFR, OVGP1, EPCAM, PALB2, MUC16, PIK3CG, MTOR, MSLN, PIK3CB, CD274, PIK3CD, MYC, MUC1, ATM,
RSF1, KRT5, GATA3, PXDNL, PXDN, GAPDH, FBXW7, CCND1, FOLR1, BARD1, KIT, CDK12, PIP, ACTB, WFDC2, NRAS, AMHR2, CLDN4, PIK3R1, CD8A, CHEK2, EGF, TWNK, AKT2, ALDH1A1,
AFP, SMARCA4, CD44, BCL2, NOTCH3, TGFB1, TBCE, NF1, RAD51, MME, CDH2, CSMD3, FGFR2, SNAI1, KRT8, PTGER4, PROM1, SNAI2, DICER1, L1CAM, CHEK1, NTRK3, AR, RAD50, SYP,
MDM2, STAT3, CDK4, ALB, ZEB1, MMP2, STK11, NANOG, ETV6, FOXL2, CD24, NKX2-1, ANXA5, ERBB3, NCAM1, FN1, SMAD4, WEE1, CASP3, KRT19, NOTCH1, POU5F1, MMP9, ARID1B, EMSY,
CLDN3, SOX2, GABRA6, TWIST1, MUC2, CDK2, EZH2, BIRC5, CYP19A1, HIF1A, ZNF217, PDCD1, PIK3C3, MRE11, FOXM1, IL6, CD4, SRC, IGF2, TERT, MAPK3, NDC80, RAD51B, PECAM1, ESR2,
MUC4, HRAS, CTLA4, PCNA, AMACR, AURKA, HMGA2, MUC6, IGF1R, GNAS, CDKN1A, CD68, CHGA, MUC5AC, CHD4, SALL4, DYNC1I2, H2AX, KDR, VIM, PPP2R5C, SATB2, ANXA4, ERBB4, FSHR,
BCL2L1, VTCN1, CD34, NTRK1, MET, ABCB1, SOX17, FAT3, CXCL8, KRT18, RNF43, ACSBG1, EPM2A, FGF2, INS, MAP2K1, KLK6, BAX, ABCG2, IFNG, FANCA, TFF3, TUBB3, TNF, PTPRC,
FOLR2, SMARCB1, RASSF1, FOXP3, ZEB2, RPS6KB1, PMS1, SPOP, RAD54L, CXCL12, NACC1, CDH17, PDGFRA, CD86, MECOM, ENO2, CDC42SE2, ARID5B, ALK, STMN1, ERCC1, PRKDC, MMP7, JUN, INSM1,
CCNL2, SPP1, FANCD2, AKT3, MUTYH, CCNB1, CCNA2, CD163, LGR5, CCK, NFKB1, ATRX, GSK3B, PTK2, MAPK8IP1, CDK6, CDK1, LAG3, RET, PDPN, E2F1, TCHP, IGF1, HOXA9, ALPP,
TP63, RB1, SLC2A1, KRT14, FOXJ1, H3C12, RPL22, ONECUT3, PDGFRB, H3-5, BRD4, POLD1, MSX2, H3-4, IDO1, H3-3B, H3C13, FGFR1, FGFR3, MCL1, OPCML, FUT4, ESRRB, MMP14, VTN,
CCNA1, HOXA10, GPC3, CXCR4, HAVCR2, JAK2, PDCD1LG2, IL2, TP53BP1, ABRAXAS1, NNMT, IL10, TRPS1, TFPI2, ANO1, GNRH1, HGF, FOLR3, FILIP1L, MAGEA4, FLT1, TGFBR2, CTCF, CTAG1B, PLK1,
GAB2, YAP1, PARP2, LEF1, CT45A1, POTEF, HDAC9, RAB25, SOX10, B2M, MSH3, AURKB, TRIM27, HNF4A, RHOA, EP300, HSP90AB1, MLH3, WNT5A, SMAD2, CALD1, IGF2BP3, XRCC2, FGF3, CDKN3,
FGF18, CCND2, RNF103, FSCN1, FLT4, IZUMO1R, FANCC, DROSHA, FANCF, HDAC6, JAG1, SMAD3, CDH3, FGF10, PIK3IP1, USP9X, KITLG, SMIM20, DNMT1, MDM4, SERPINA1, SCGB2A1, LGALS3, HSP90AA1, HOXA11,
FGF9, BMI1, TSC2, AMH, GALNT14, PTGS2, FGF4, CASP8, CA9, THBD, BUB1, RMI1, COMMD3-BMI1, XIAP, IL1B, KLK3, DYRK2, PRKCI, FGF6, CCL2, KLK1, CD9, GALNT6, POLD2, NF2,
DAB2, MAPK1, SMARCA2, EIF2AK3, EPHA2, FANCL, IDH1, LRP1B, MYCN, FGF7, KLK4, CD99, FGF20, FGF8, FGF17, HDAC1, FGF22, PAEP, CDC42, FGF16, FGF5, CXCL11, MMUT, GZMB, GPER1,
KLK5, CSF1, NCOA4, IGFBP3, CDKN1B, CEACAM6, PRAME, VEGFC, KRT6B, CCL5, NUF2, CD28, CSF3, CXCL1, FASN, KMT2D, MCM3, SNCG, BAP1, PPM1D, KLK10, CCL22, BECN1, KLF4, CDH13,
ABL1, PLAU, SFRP1, FANCI, NT5E, EIF4EBP1, CREBBP, CRP, RICTOR, TGFA, ST14, ATR, MGMT, STAT5A, TOP2A, CXCR2, UPK3A, SERPINB5, EIF6, KEAP1, LIN28A, STIL, PTK6, MYB, STAT1,
NME1, SHH, MUC13, TACSTD2, THBS1, TIMP1, FOS, FOXO3, SERPINB11, SDHC, TG, RBBP8, LAMC1, ARAP1, KLRK1, GAL3ST2, TIGIT, WNT7A, COL11A1, RSPO1, THY1, ITGAE, SST, KMT2C, VCL,
CLDN10, ITGB1, CXCL9, CSF1R, KLK7, CSF2, CXCL10, FASLG, SIK2, CASP9, MAP2K4, IGFBP5, WNT4, SMARCA5, NOTCH2, GPT, JCAD, TWSG1, CDKN2B, TAF1, BCL2L11, FANCM, CD99L2, CCNB2, VCAN,
DNMT3A, MELK, REEP5, BRIP1, MAGEE1, ZFHX3, EWSR1, MMP1, PRSS8, DAXX, AGO2, ROS1, SOX7, PIK3R2, IL15, MTAP, GLI1, POSTN, NES, DNAH8, RMI2, BUB1B, RHOC, IKBKG, MAF,
IGFBP2, INPP4B, TGFB2, EIF1AX, SLCO6A1, CLDN7, KLK8, ARHGAP35, XRCC4, CCN1, PTP4A2, H2BC3, EFEMP1, VEGFD, CRTC1, CYCS, RAD52, CAV1, MED28, IDH2, F3, PRF1, STAT5B, DUSP4, CTCFL,
H2BC5, ZNF454, AXIN1, FABP4, CREB1, SOX9, ETV5, NCOA3, TBP, KRT17, CDH6, AKR1C1, SFN, S100A4, AGR2, CD63, SDC1, TIMP2, DKK1, MFAP5, LIN28B, SERPINA3, CCNE2, HSPA4, E2F3,
GCLC, REG4, GZMA, MYH14, SLPI, DLL1, XRCC1, CEP19, PLAG1, HOXA7, SLFN11, CHI3L1, ITGB3, YBX1, ANXA8, SOX4, CATSPERZ, H2BC21, TGFBI, AGR3, NOG, TGFBR1, TP73, LHCGR, ARG1,
CCN2, APOA1, MUC17, GADD45A, NQO1, CD47, KLK9, CDC25A, ENG, TBL1X, CDR2L
